peptide-methionine (R)-S-oxide reductase activity
Homo sapiens, Gene Ontology annotations

Catalysis of the reaction: L-methionyl-[protein] + [thioredoxin]-disulfide + H2O = L-methionyl-(R)-S-oxide-[protein] + [thioredoxin]-dithiol.

Identifier: GO:0033743
Synonyms: protein-methionine-R-oxide reductase activity
Parent terms: is a oxidoreductase activity, acting on a sulfur group of donors, disulfide as acceptor; is a catalytic activity, acting on a protein
Aspect: molecular function
Evidence codes: IBA biological aspect of ancestor; IDA direct assay; IEA electronic annotation; ISS sequence or structural similarity; TAS traceable author statement

Genes annotated directly (3):
- MSRB3 (methionine sulfoxide reductase B3): enables, IDA PMID:14699060; TAS; IEA; IBA
- MSRB2 (methionine sulfoxide reductase B2): enables, TAS; IEA; ISS; IBA; 1 more
- MSRB1 (methionine sulfoxide reductase B1): enables, TAS; IEA; ISS; IBA
